Gene set: abnormal adrenal chromaffin cell morphology
Species: Mus musculus (genes given as human orthologs)
Database: Harmonizome dataset MPO Gene-Phenotype Associations
Description: any structural anomaly of the neuroendocrine cells of the medulla of the adrenal gland that are innervated by the splanchnic nerve and that are responsible for epinephrine and norepinephrine secretion (Mammalian Phenotype Ontology, MP_0008504)
Link: http://www.informatics.jax.org/searches/Phat.cgi?id=MP:0008504
Set type: phenotype
Association: gene-phenotype associations from phenotyping studies of knockout mice
Measurement: association by various assays depending on phenotype

Genes (9):
SLC23A2, ERBB3, RET, CYP11A1, NR3C1, STX1B, VAMP2, CHGB, EGLN3
